GO term: 3-hydroxybenzoate 6-monooxygenase activity
Species: Candida parapsilosis CDC317
Database: Gene Ontology annotations
Description: Catalysis of the reaction: 3-hydroxybenzoate + H+ + NADH + O2 = 2,5-dihydroxybenzoate + H2O + NAD+.
Identifier: GO:0018669
Synonyms: 3-hydroxybenzoate 6-hydroxylase activity
Parent terms: is a oxidoreductase activity, acting on paired donors, with incorporation or reduction of molecular oxygen, NAD(P)H as one donor, and incorporation of one atom of oxygen
Aspect: molecular function
Evidence codes: IDA direct assay

Genes annotated directly (1):
- MNX2: enables, IDA PMID:21474535
